Organism: Drosophila melanogaster
Source: Gene Ontology annotations
Aspect: biological process
Evidence codes: IBA biological aspect of ancestor; IEA electronic annotation; IMP mutant phenotype

Genes annotated directly (22):
- aub (aubergine): involved in, IMP PMID:21185189
- aurB (aurora B): involved in, IMP PMID:11266459
- barr (barren): involved in, IEA; IBA
- Cap-D2 (CAP-D2 condensin subunit): involved in, IMP PMID:15923665; IEA; IBA
- Cap-D3 (Chromosome associated protein D3): involved in, IEA; IBA
- Cap-G (Chromosome associated protein G): involved in, IMP PMID:15514062; IEA; IBA
- corto (corto): involved in, IMP PMID:9463384
- glu (gluon): involved in, IMP PMID:11267866; IBA
- Invadolysin (invadolysin): involved in, IMP PMID:15557119
- Mink (Mitotic spindle and nuclear protein): involved in, IBA
- neb (nebbish): involved in, IMP PMID:9230081
- Orc2 (Origin recognition complex subunit 2): involved in, IMP PMID:11290306
- Orc5 (Origin recognition complex subunit 5): involved in, IMP PMID:11290306
- prod (proliferation disrupter): involved in, IMP PMID:9009204
- Slbp (Stem-loop binding protein): involved in, IMP PMID:11157774; IEA
- sls (sallimus): involved in, IMP PMID:11062264
- SMC2 (Structural maintenance of chromosomes 2): involved in, IBA
- spn-E (spindle E): involved in, IMP PMID:21185189
- Su(var)2-HP2 (Su(var)2-HP2): involved in, IMP PMID:16980400
- Top2 (Topoisomerase 2): involved in, IMP PMID:15923665
- vas (vasa): involved in, IMP PMID:21185189
- Yeti (yeti): involved in, IMP PMID:12693679

GO term: mitotic chromosome condensation
The cell cycle process in which chromatin structure is compacted prior to and during mitosis in eukaryotic cells.
Identifier: GO:0007076
Parent terms: is a chromosome condensation; is a mitotic cell cycle process; part of mitotic sister chromatid segregation
